Organism: Mus musculus
Source: MSigDB 2026.2.Mm, GO biological process

Members (16):
Traf6, Ikbke, Il17rd, Traf2, Il17f, Il17re, Il17a, Il17rb, Traf3ip2, Usp25, Trim32, Il17ra, Il17rc, Srsf1, Notch1, Traf5

Gene list: GOBP_INTERLEUKIN_17_MEDIATED_SIGNALING_PATHWAY
interleukin-17-mediated signaling pathway
Exact source: GO:0097400
